Gene set: Laryngitis
Species: Homo sapiens
Database: Harmonizome dataset DisGeNET Gene-Disease Associations
Description: A laryngeal disease involving an inflammation of the larynx leading to hoarse voice or a complete loss of voice due to irritation of the vocal cords caused by viral, bacterial or fungal infection, inflammation due to overuse of the vocal cords and excessive coughing, smoking, or alcohol consumption. (Human Disease Ontology, DOID_3437)
Link: https://www.disgenet.org/browser/0/1/0/C0023067
Set type: disease
Association: gene-disease associations curated from genetic association studies
Measurement: genetic association by data aggregation from genome-wide association and other genetic association studies

Genes (17):
MUC15 MUC17 MUC13 MUC16 MUC12 MUC1 MUC2 MUC19 MUC5B MUC5AC MUC6 MUC3A MUC4 OVGP1 MUC7 MCAM MUC20
